GO term: positive regulation of T-helper 2 cell cytokine production
Species: Gallus gallus
Database: Gene Ontology annotations
Description: Any process that activates or increases the frequency, rate or extent of T-helper 2 cell cytokine production.
Identifier: GO:2000553
Synonyms: positive regulation of Th2 cell cytokine production
Parent terms: is a positive regulation of T cell cytokine production; is a positive regulation of type 2 immune response; is a regulation of T-helper 2 cell cytokine production
Regulates: positively regulates T-helper 2 cell cytokine production
Aspect: biological process
Evidence codes: IEA electronic annotation

Genes annotated directly: involved in, IEA (4):
CD81 DENND1B PRKCZ RSAD2
